Organism: Homo sapiens
Source: Probes & Drugs

Targets (4):
- ADORA1 (adenosine A1 receptor): biochemical pActivity 9.38; cellular pActivity 9.27
- ADORA2A (adenosine A2a receptor): biochemical pActivity 6.12
- ADORA2B (adenosine A2b receptor): biochemical pActivity 6.12
- ADORA3 (adenosine A3 receptor): cellular pActivity 7.0

Compound: N6-((+/-)-endo-norborn-2-yl)adenosine
